NON RARE IN EUROPE: Trimethylaminuria ORPHA:35056
Homo sapiens, Enrichr library Orphanet Augmented 2021

Set type: genes associated with a disease
Resource: http://www.orphadata.org/

Genes (101):
- AGXT (alanine--glyoxylate aminotransferase)
- FMO5 (flavin containing dimethylaniline monoxygenase 5)
- RGN (regucalcin)
- HRG (histidine rich glycoprotein)
- ADH1B (alcohol dehydrogenase 1B (class I), beta polypeptide)
- AKR1C4 (aldo-keto reductase family 1 member C4)
- DMGDH (dimethylglycine dehydrogenase)
- MTND4P20 (MT-ND4 pseudogene 20)
- CYP2B6 (cytochrome P450 family 2 subfamily B member 6)
- GBP7 (guanylate binding protein 7)
- CP (ceruloplasmin)
- FMO2 (flavin containing dimethylaniline monoxygenase 2)
- AFM (afamin)
- CYP2A6 (cytochrome P450 family 2 subfamily A member 6)
- FMO6P (flavin containing dimethylaniline monoxygenase 6, pseudogene)
- ECM2 (extracellular matrix protein 2)
- ABCA9 (ATP binding cassette subfamily A member 9)
- F13B (coagulation factor XIII B chain)
- CYP3A4 (cytochrome P450 family 3 subfamily A member 4)
- CCND2P1 (cyclin D2 pseudogene 1)
- F9 (coagulation factor IX)
- PALMD (palmdelphin)
- C3P1 (complement 3 precursor pseudogene)
- GHR (growth hormone receptor)
- ADH1A (alcohol dehydrogenase 1A (class I), alpha polypeptide)
- ACACB (acetyl-CoA carboxylase beta)
- ADH1C (alcohol dehydrogenase 1C (class I), gamma polypeptide)
- SRD5A2 (steroid 5 alpha-reductase 2)
- CYP2C9 (cytochrome P450 family 2 subfamily C member 9)
- UGT1A4 (UDP glucuronosyltransferase family 1 member A4)
- CFHR2 (complement factor H related 2)
- KNG1 (kininogen 1)
- C8A (complement C8 alpha chain)
- CYP2A13 (cytochrome P450 family 2 subfamily A member 13)
- BHMT2 (betaine--homocysteine S-methyltransferase 2)
- C8B (complement C8 beta chain)
- SLC22A10 (solute carrier family 22 member 10 (gene/pseudogene))
- MBL2 (mannose binding lectin 2)
- ABCA6 (ATP binding cassette subfamily A member 6)
- IGF1 (insulin like growth factor 1)
- PLG (plasminogen)
- C6 (complement C6)
- CFHR5 (complement factor H related 5)
- HAO1 (hydroxyacid oxidase 1)
- MROH9 (maestro heat like repeat family member 9)
- IL33 (interleukin 33)
- CFB (complement factor B)
- CFI (complement factor I)
- ADH4 (alcohol dehydrogenase 4 (class II), pi polypeptide)
- ALDH1L1 (aldehyde dehydrogenase 1 family member L1)
- LPA (lipoprotein(a))
- CFH (complement factor H)
- CYP4A11 (cytochrome P450 family 4 subfamily A member 11)
- CYP2A7 (cytochrome P450 family 2 subfamily A member 7)
- FMO3 (flavin containing dimethylaniline monoxygenase 3)
- PON3 (paraoxonase 3)
- FCN3 (ficolin 3)
- DPYS (dihydropyrimidinase)
- CYP2C18 (cytochrome P450 family 2 subfamily C member 18)
- GSTA2 (glutathione S-transferase alpha 2)
- AGXT2 (alanine--glyoxylate aminotransferase 2)
- C9 (complement C9)
- CYP2B7P (cytochrome P450 family 2 subfamily B member 7, pseudogene)
- ABCC6 (ATP binding cassette subfamily C member 6)
- CYP8B1 (cytochrome P450 family 8 subfamily B member 1)
- FCN2 (ficolin 2)
- BHMT (betaine--homocysteine S-methyltransferase)
- CYP4A22 (cytochrome P450 family 4 subfamily A member 22)
- SAA2 (serum amyloid A2)
- NUPR1 (nuclear protein 1, transcriptional regulator)
- AQP7 (aquaporin 7)
- ACSM5 (acyl-CoA synthetase medium chain family member 5)
- PIGR (polymeric immunoglobulin receptor)
- C3 (complement C3)
- FETUB (fetuin B)
- ABCC9 (ATP binding cassette subfamily C member 9)
- G6PC1 (glucose-6-phosphatase catalytic subunit 1)
- SAA4 (serum amyloid A4, constitutive)
- HMGCS2 (3-hydroxy-3-methylglutaryl-CoA synthase 2)
- UGT2B4 (UDP glucuronosyltransferase family 2 member B4)
- CCL14 (C-C motif chemokine ligand 14)
- ABCB11 (ATP binding cassette subfamily B member 11)
- CFHR1 (complement factor H related 1)
- HABP2 (hyaluronan binding protein 2)
- CRP (C-reactive protein)
- GSTA1 (glutathione S-transferase alpha 1)
- HSD17B13 (hydroxysteroid 17-beta dehydrogenase 13)
- TAT (tyrosine aminotransferase)
- PON1 (paraoxonase 1)
- C2 (complement C2)
- LBP (lipopolysaccharide binding protein)
- OR10J6P (olfactory receptor family 10 subfamily J member 6 pseudogene)
- THRSP (thyroid hormone responsive)
- HP (haptoglobin)
- AADAC (arylacetamide deacetylase)
- SERPINF1 (serpin family F member 1)
- C7 (complement C7)
- APCS (amyloid P component, serum)
- C1S (complement C1s)
- HAO2 (hydroxyacid oxidase 2)
- SAA1 (serum amyloid A1)
